Organism: Drosophila melanogaster
Source: Alliance of Genome Resources disease annotations
Evidence codes: IEA electronic annotation

Associated genes (1):
- CG9701 (uncharacterized protein): implicated via orthology, IEA based on KL (Hsa)

Further genes annotated to more specific terms (1):
- Prestin (prestin)

Disease: spondylosis
A bone structure disease that involves degeneration between vertebra located in vertebral column.
Identifier: DOID:2247
Synonyms: Spondylosis Deformans; spondylosis with myelopathy
Parent terms: is a spinal disease; is a bone structure disease
Child terms with annotated genes: spondylolysis (1)
